GO term: purine nucleobase metabolic process
Species: Pseudomonas aeruginosa PAO1
Database: Gene Ontology annotations
Description: The chemical reactions and pathways involving purine nucleobases, one of the two classes of nitrogen-containing ring compounds found in DNA and RNA, which include adenine and guanine.
Identifier: GO:0006144
Synonyms: purine base metabolic process; purine base metabolism
Parent terms: is a nucleobase metabolic process; is a purine-containing compound metabolic process
Child terms with annotated genes: purine nucleobase catabolic process (7); purine nucleobase biosynthetic process (6); adenine metabolic process (3); guanine metabolic process (3); hypoxanthine metabolic process (2); xanthine metabolic process (1)
Aspect: biological process
Evidence codes: IBA biological aspect of ancestor; IEA electronic annotation

Genes annotated directly (2):
- PA1518 (5-hydroxyisourate hydrolase): involved in, IEA; IBA
- purK (5-(carboxyamino)imidazole ribonucleotide synthase): involved in, IBA

Further genes annotated to more specific terms (13):
apt, PA0134, PA0148, PA0401, PA1140, PA1514, PA1521, PA4645, PA5298, purD, purF, purM, pyrQ
